protein serine/threonine phosphatase complex
Danio rerio, Gene Ontology annotations

A complex, normally consisting of a catalytic and a regulatory subunit, which catalyzes the removal of a phosphate group from a serine or threonine residue of a protein.

Identifier: GO:0008287
Parent terms: is a phosphatase complex
Child terms with annotated genes: protein phosphatase type 2A complex (12); protein phosphatase type 1 complex (10); calcineurin complex (5); protein phosphatase 4 complex (3); Nem1-Spo7 phosphatase complex (3)
Aspect: cellular component
Evidence codes: IBA biological aspect of ancestor

Genes annotated directly (1):
- ppp4r4 (protein phosphatase 4, regulatory subunit 4): part of, IBA

Further genes annotated to more specific terms (33):
- ppp2r2ab (protein phosphatase 2, regulatory subunit B, alpha b)
- ppp3cb (protein phosphatase 3, catalytic subunit, beta isozyme)
- ppp3ccb (protein phosphatase 3, catalytic subunit, gamma isozyme, b)
- ctdnep1b (CTD nuclear envelope phosphatase 1b)
- ppp4r2b (protein phosphatase 4, regulatory subunit 2b)
- ptpa (protein phosphatase 2 phosphatase activator)
- ppp2r2cb (protein phosphatase 2, regulatory subunit B, gamma b)
- ppp2r3a (protein phosphatase 2, regulatory subunit B'', alpha)
- ppp2r2aa (protein phosphatase 2, regulatory subunit B, alpha a)
- ctdnep1a (CTD nuclear envelope phosphatase 1a)
- ppp1r3ca (protein phosphatase 1, regulatory subunit 3Ca)
- ppp3r1a (protein phosphatase 3, regulatory subunit B, alpha a)
- shoc2 (SHOC2 leucine rich repeat scaffold protein)
- ppp1r3db (protein phosphatase 1, regulatory subunit 3Db)
- ppp2r5ca (protein phosphatase 2, regulatory subunit B', gamma a)
- ppp3cca (protein phosphatase 3, catalytic subunit, gamma isozyme, a)
- ppp2r5b (protein phosphatase 2, regulatory subunit B', beta)
- ppp2r1ba (protein phosphatase 2, regulatory subunit A, beta a)
- ppp2r3b (protein phosphatase 2, regulatory subunit B'', beta)
- ppp3ca (protein phosphatase 3, catalytic subunit, alpha isozyme)
- ppp1r3cb (protein phosphatase 1, regulatory subunit 3Cb)
- ppp1r3da (protein phosphatase 1, regulatory subunit 3Da)
- ppp1r3c2a (protein phosphatase 1 regulatory subunit 3C2, duplicate a)
- ppp1r3b (protein phosphatase 1, regulatory subunit 3B)
- ppp4r3a (protein phosphatase 4 regulatory subunit 3A)
- ppp1r12a (protein phosphatase 1, regulatory subunit 12A)
- cnep1r1 (CTD nuclear envelope phosphatase 1 regulatory subunit 1)
- wdr82 (WD repeat domain 82)
- ppp2r2d (protein phosphatase 2, regulatory subunit B, delta)
- ppp4r2a (protein phosphatase 4, regulatory subunit 2a)
- ppp1r3g (protein phosphatase 1 regulatory subunit 3G)
- ppp2r5a (protein phosphatase 2, regulatory subunit B', alpha isoform)
- ppp2r2bb (protein phosphatase 2, regulatory subunit B, beta b)
